Organism: Bos taurus
Source: Gene Ontology annotations
Aspect: biological process
Evidence codes: ISS sequence or structural similarity

Genes annotated directly (1):
- SLC2A5 (solute carrier family 2 (facilitated glucose/fructose transporter), member 5): involved in, ISS

Further genes annotated to more specific terms (19):
- ACE3 (angiotensin I converting enzyme 3)
- SERPINF2 (serpin family F member 2)
- ENPEP (glutamyl aminopeptidase)
- ADRB1 (adrenoceptor beta 1)
- ADRB3 (adrenoceptor beta 3)
- AGT (angiotensinogen)
- EDN2 (endothelin 2)
- EDNRB (endothelin receptor type B)
- ANPEP (alanyl aminopeptidase, membrane)
- ACE (angiotensin I converting enzyme)
- AGTR1 (angiotensin II receptor type 1)
- ADRA1A (adrenoceptor alpha 1A)
- REN (renin)
- PRCP (prolylcarboxypeptidase)
- MME (membrane metalloendopeptidase)
- EDN1 (endothelin 1)
- ADRB2 (adrenoceptor beta 2)
- PREP (prolyl endopeptidase)
- ACE2 (angiotensin converting enzyme 2)

GO term: regulation of systemic arterial blood pressure mediated by a chemical signal
The regulation of blood pressure mediated by biochemical signaling: hormonal, autocrine or paracrine.
Identifier: GO:0003044
Synonyms: blood pressure regulation mediated by a chemical signal
Parent terms: is a regulation of systemic arterial blood pressure
Child terms with annotated genes: regulation of systemic arterial blood pressure by hormone (15); regulation of systemic arterial blood pressure by norepinephrine-epinephrine (4)
